Organism: Homo sapiens
Source: miEAA, NPInter mature

microRNAs (6):
hsa-miR-134-5p, hsa-miR-21-3p, hsa-miR-3118, hsa-miR-493-5p, hsa-miR-590-3p, hsa-miR-758-3p

microRNA set: NONHSAG017991
